Disease: uterine corpus leiomyoma
Species: Homo sapiens
Database: GenCC gene-disease validity submissions
Identifier: MONDO:0007886

Shown not to apply (1):
- HMGA2 (high mobility group AT-hook 2): no known disease relationship (unknown, Labcorp Genetics (formerly Invitae)) PMID:19132395
